# QTRTD1

Organism: Homo sapiens
Source: Harmonizome dataset Pathway Commons Protein-Protein Interactions
Set type: interacting protein
Association: protein-protein associations from low-throughput or high-throughput protein-protein interaction data
Measurement: association by data aggregation

queuine tRNA-ribosyltransferase domain containing 1. This gene encodes a subunit of tRNA-guanine transglycosylase. tRNA-guanine transglycosylase is a heterodimeric enzyme complex that plays a critical role in tRNA modification by synthesizing the 7-deazaguanosine queuosine, which is found in tRNAs that code for asparagine, aspartic acid, histidine, and tyrosine. The encoded protein may play a role in the queuosine 5'-monophosphate salvage pathway. Alternatively spliced transcript variants encoding multiple isoforms have been observed for this gene. [provided by RefSeq, Feb 2012] (NCBI Entrez Gene Database, 79691)

Genes (180):
ADRA1B AGA AHSG ALB AMPD3 AOAH AP1M1 AP4E1 APOA1 APOA2 APOA4 APOC1 APOC2 APOC3 APOE ARMC2 ATM BBC3 C4A CABLES1 CACNA1I CACNA2D2 CAMTA1 CDC45 CDCP1
CDH12 CEP44 CFB CFD CFH CHKB CHMP4C CKAP2 CLCA2 CLU CNOT1 CP CRB1 CROT CST3 CTR9 DCC DCD DDB1 DERL1 DGKG DICER1 DMD ELN ETF1
EXOC6 F2 F7 FASN FGA FGFR1 FN1 GABBR1 GARIN5B GCN1 GDF10 GFAP GJC2 GRAP2 GSN GTPBP3 HBA2 HNF4A HP HPX ICAM4 IGDCC4 IGHA1 IGHG1 IGKC
IGLC1 IGLL1 ISG15 ITGA2 ITGB5 ITIH1 JARID2 KCNMA1 KIAA0232 KLK3 KRT1 KRT10 KRT13 KRT14 KRT16 KRT5 KRT6A KRT6B KRT7 KRT9 LAT LDB3 LTBP4 MIA2 MTREX
MYL4 MYLK3 NCOA3 NEDD8 NLRC4 NPHS1 NUP214 OBSL1 OR2T6 OR3A2 OR8D2 PALB2 PAPPA PARD3 PCDH1 PCED1B PDE4B PDPK1 PDZRN4 PEG3 PF4V1 PHC3 PLA2G4F PLAG1 PLG
PNMA1 PNMA2 PPBP PRSS1 PRSS3 PRSS3P2 RANBP2 RANBP3 RESF1 RFX7 RLF RTKN2 RYR2 SAA4 SACS SCAF1 SCN5A SERPIND1 SERPING1 SERTAD3 SETDB2 SETX SGO2 SH3BP5 SLA2
SLC1A5 SLC25A13 SLC48A1 SLC6A9 SLC9A8 SORBS3 SPAST SPATA31A7 SPEF2 ST13 SUMO1 SUMO2 TBC1D19 TF TGM4 THRAP3 TIAM1 TLN2 TNS3 TRAPPC11 TSC22D1 TTN TTPAL TTR UBC
UBD UNC79 WAC ZNF232 ZNF292

Link: http://www.ncbi.nlm.nih.gov/gene/79691
